GO term: protein import into peroxisome matrix, docking
Species: Canis lupus familiaris
Database: Gene Ontology annotations
Description: The process in which a complex formed of a peroxisome targeting sequence (PTS) receptor bound to a PTS-bearing protein docks with translocation machinery in the peroxisomal membrane.
Identifier: GO:0016560
Synonyms: peroxisome matrix protein import, docking; protein docking during peroxisome matrix protein import; protein docking during protein import into peroxisome matrix; protein docking during protein transport into peroxisome matrix; protein transport into peroxisome matrix, docking
Parent terms: is a intracellular protein localization; part of protein import into peroxisome matrix
Aspect: biological process
Evidence codes: IBA biological aspect of ancestor; IEA electronic annotation

Genes annotated directly (4):
- PEX13 (peroxisomal biogenesis factor 13): involved in, IEA; IBA
- PEX14 (peroxisomal biogenesis factor 14): involved in, IEA; IBA
- PEX5 (peroxisomal biogenesis factor 5): involved in, IEA
- PEX5L (peroxisomal biogenesis factor 5 like): involved in, IEA
